Gene set: positive regulation of lipid biosynthetic process (GO:0046889)
Species: Danio rerio
Database: FishEnrichr library GO Biological Process 2018
Set type: genes annotated to a Gene Ontology biological process

Genes (12):
- apoa1b (apolipoprotein A1b)
- apoea (apolipoprotein Ea)
- apoa4a (apolipoprotein A4 a)
- cnep1r1 (CTD nuclear envelope phosphatase 1 regulatory subunit 1)
- si:dkey-7f3
- crebl2 (cAMP responsive element binding protein like 2)
- apoeb (apolipoprotein Eb)
- zgc:162608 (zgc:162608)
- ctdnep1a (CTD nuclear envelope phosphatase 1a)
- ctdnep1b (CTD nuclear envelope phosphatase 1b)
- apoa1a (apolipoprotein A1a)
- apoa4b
